GO term: C-C motif chemokine 21 receptor activity
Species: Macaca mulatta
Database: Gene Ontology annotations
Description: Combining with the C-C motif chemokine 21 (CCL21) and transmitting the signal from one side of the membrane to the other to initiate a change in cell activity.
Identifier: GO:0038121
Parent terms: is a C-C chemokine receptor activity
Aspect: molecular function
Evidence codes: IEA electronic annotation

Genes annotated directly (1):
- CCR7 (C-C motif chemokine receptor 7): enables, IEA
